Relations of Homo sapiens MMEL1 in curated interaction databases, through Pathway Commons

MMEL1 interacts with NUMA1 (IntAct/BioGRID) [PMID 30021884].